Hypernatriuria
Homo sapiens, DisGeNET, all sources

UMLS: C3671887
Class: Disease or Syndrome

Score 0.1 to 0.3 (12):
AVPR2 CLCNKA CLCNKB CYP11A1 CYP11B1 HSD3B2 MC2R STAR BSND TXNRD2 NNT MRAP

Score below 0.1, mostly text-mined (5):
- B2M (beta-2-microglobulin)
- CA2 (carbonic anhydrase 2)
- SCNN1B (sodium channel epithelial 1 subunit beta)
- SCNN1G (sodium channel epithelial 1 subunit gamma)
- SLC9A3 (solute carrier family 9 member A3)
